Structure: whole organism (part 4 of 26)
Species: Danio rerio
Database: Alliance of Genome Resources curated wild-type expression
Description: Anatomical structure that is an individual member of Danio rerio.
Identifier: ZFA:0001094
Synonyms: multi-cellular organism
Parent terms: is a anatomical structure
Child terms with annotated genes: male organism (1486); female organism (1711); compound organ (8916); embryonic structure (3546); organism subdivision (6641); anatomical system (9646); portion of organism substance (351); cell (3033)
Aspect: zebrafish anatomy
Further genes annotated only to more specific terms: 4514

Genes expressed here, continued:
- arrdc1a: (Cleavage:16-cell, RNA in situ) PMID:20423468; (Cleavage:2-cell, RNA in situ) PMID:20423468; 4 more
- tusc2b: (Blastula:Sphere, RNA in situ); (Pharyngula:Prim-25, RNA in situ); 32 more
- foxd5: (Gastrula:50%-epiboly, RT-PCR) PMID:19818746; (Cleavage:2-cell, RT-PCR) PMID:19818746; 34 more
- crygm2d16: (Larval:Day 5, RT-PCR) PMID:38311285; (Juvenile:Days 30-44, RNA-seq) PMID:40649845
- dynll2a: (Blastula:512-cell, RT-PCR) PMID:17703193; (Larval:Day 5, RT-PCR) PMID:37107331
- im:6911620: (Gastrula:90%-epiboly, RNA in situ); (Blastula:256-cell, RNA in situ); 32 more
- dnajc7: (Gastrula:75%-epiboly, RNA in situ); (Blastula:Oblong, RNA in situ); 32 more
- zp2.1: (Larval:Days 21-29, RT-PCR) PMID:16481590
- ubxn1: (Gastrula:90%-epiboly, RNA in situ); (Segmentation:1-4 somites, RNA in situ); 32 more
- edn1: (Gastrula:Bud, RT-PCR) PMID:16759393; (Segmentation:14-19 somites, RT-PCR) PMID:16759393; 9 more
- hsp70.3: (Pharyngula:Prim-5, RNA-seq) PMID:39760245; (Larval:Days 7-13, RT-PCR) PMID:29692779
- bmp4 (bone morphogenetic protein 4): (Gastrula:Shield, RT-PCR) PMID:22613031; (Gastrula:Shield, RT-PCR) PMID:15708554; 98 more
- bmpr2a (bone morphogenetic protein receptor type 2a): (Segmentation:26+ somites, RT-PCR) PMID:18222420; (Zygote:1-cell, RT-PCR) PMID:18222420; 35 more
- tjp1b: (Blastula:Sphere, RNA in situ) PMID:17632043; (Gastrula:Shield, RNA in situ) PMID:17632043; 4 more
- fgf24: (Blastula:Sphere, RNA-seq) PMID:33234718; (Blastula:30%-epiboly, RNA-seq) PMID:33234718; 5 more
- brox: (Segmentation:1-4 somites, RNA in situ); (Hatching:Pec-fin, RNA in situ); 32 more
- dre-mir-152: (Hatching:Long-pec, RT-PCR) PMID:36047706; (Segmentation:14-19 somites, RNA in situ) PMID:36047706; 3 more
- lrp6: (Larval:Protruding-mouth, RT-PCR) PMID:35986567
- med13a: (Cleavage:64-cell, RNA in situ); (Pharyngula:Prim-25, RNA in situ); 32 more
- ndufs8a: (Larval:Day 4, mass spec) PMID:18212345; (Larval:Protruding-mouth, mass spec) PMID:18212345; 1 more
- foxe1: (Larval:Day 5, RT-PCR) PMID:36994096; (Segmentation:14-19 somites, RT-PCR) PMID:19488987; 19 more
- zgc:112136: (Cleavage:2-cell, RNA in situ); (Blastula:High, RNA in situ); 32 more
- igsf8 (immunoglobulin superfamily, member 8): (Pharyngula:Prim-5, RNA in situ); (Segmentation:1-4 somites, RNA in situ); 32 more
- actn3a: (Gastrula:75%-epiboly, RT-PCR) PMID:22253474; (Segmentation:26+ somites, RT-PCR) PMID:22253474; 44 more
- sb:eu574 (sb:eu574): (Blastula:1k-cell, RNA in situ); (Segmentation:20-25 somites, RNA in situ); 32 more
- cd36: (Gastrula:Shield, western) PMID:26915754; (Cleavage:64-cell, western) PMID:26915754; 43 more
- cd44a: (Hatching:Long-pec, RT-PCR) PMID:29692779; (Larval:Day 5, RT-PCR) PMID:29692779; 2 more
- foxo6a: (Gastrula:Bud, RNA in situ) PMID:28154937; (Segmentation:10-13 somites, RNA in situ) PMID:28154937; 1 more
- casp8: (Blastula:128-cell, RT-PCR) PMID:29791492; (Blastula:128-cell, RT-PCR) PMID:17459614; 79 more
- myom2a: (Juvenile:Days 30-44, RNA-seq) PMID:40649845
- angptl3: (Gastrula:Shield, RT-PCR) PMID:11500985; (Gastrula:90%-epiboly, RT-PCR) PMID:11500985; 18 more
- pias4a: (Gastrula:75%-epiboly, RT-PCR) PMID:22345667; (Pharyngula:Prim-15, RNA in situ); 51 more
- drp2: (Segmentation:14-19 somites, RT-PCR) PMID:18042440; (Pharyngula:Prim-5, RT-PCR) PMID:18042440; 10 more
- il23r: (Larval:Protruding-mouth, RT-PCR) PMID:17640376
- adgrl2b.1: (Gastrula:Shield, RT-PCR) PMID:25715737; (Segmentation:10-13 somites, RT-PCR) PMID:25715737; 37 more
- gipr (gastric inhibitory polypeptide receptor): (Larval:Protruding-mouth, RT-PCR) PMID:26963759; (Larval:Day 5, RT-PCR) PMID:26963759; 1 more
- LOC101883808: (Segmentation:14-19 somites, RT-PCR) PMID:33820883; (Gastrula:Bud, RT-PCR) PMID:33820883; 1 more
- dot1l: (Pharyngula:Prim-5, RT-PCR) PMID:25916634
- nanos3: (Larval:Day 4, RT-PCR) PMID:18155131; (Larval:Day 6, RT-PCR) PMID:18155131; 75 more
- reep1: (Pharyngula:Prim-5, RT-PCR) PMID:36834939; (Larval:Protruding-mouth, RT-PCR) PMID:36834939; 3 more
- sb:eu518: (Gastrula:Shield, RNA in situ); (Cleavage:64-cell, RNA in situ); 32 more
- pdpk1b: (Segmentation:1-4 somites, RNA in situ); (Blastula:Sphere, RNA in situ); 32 more
- bloc1s4: (Blastula:Sphere, RNA in situ); (Hatching:Long-pec, RNA in situ); 32 more
- cope (COPI coat complex subunit epsilon): (Blastula:256-cell, RNA in situ); (Cleavage:16-cell, RNA in situ); 32 more
- sox19a: (Blastula:Oblong, RT-PCR) PMID:16408288; (Blastula:Sphere, RT-PCR) PMID:16408288; 28 more
- prkdc: (Hatching:Long-pec, RT-PCR) PMID:30955321
- st3gal8: (Segmentation:5-9 somites, RNA in situ) PMID:25534026; (Segmentation:14-19 somites, RNA in situ) PMID:25534026
- rtn3 (reticulon 3): (Gastrula:Shield, RT-PCR) PMID:15858203; (Larval:Day 5, RT-PCR) PMID:15858203; 26 more
- gad1b: (Hatching:Pec-fin, RT-PCR) PMID:28775328; (Pharyngula:High-pec, RT-PCR) PMID:28775328; 22 more
- sncb: (Segmentation:5-9 somites, RT-PCR) PMID:19235732; (Hatching:Long-pec, RT-PCR) PMID:22082871; 14 more
- agpat4: (Adult, RT-PCR) PMID:33377648; (Larval:Days 14-20, RT-PCR) PMID:29448196
- trmt13: (Hatching:Long-pec, RNA in situ); (Blastula:Sphere, RNA in situ); 32 more
- aldh1l1: (Larval:Protruding-mouth, RT-PCR) PMID:31217350; (Larval:Protruding-mouth, RT-PCR) PMID:24747731; 11 more
- zgc:112255: (Cleavage:4-cell, RNA in situ); (Blastula:Dome, RNA in situ); 32 more
- bloc1s3 (biogenesis of lysosomal organelles complex 1 subunit 3): (Blastula:Sphere, RNA in situ); (Cleavage:4-cell, RNA in situ); 32 more
- il2rga: (Segmentation:20-25 somites, RT-PCR) PMID:26590317; (Larval:Day 5, RT-PCR) PMID:26590317; 13 more
- fancd2 (FA complementation group D2): (Blastula:Dome, RT-PCR) PMID:19101574; (Segmentation:14-19 somites, RT-PCR) PMID:19101574; 44 more
- znf76: (Gastrula:Bud, RNA in situ) PMID:30834156; (Blastula:30%-epiboly, RNA in situ) PMID:30834156; 4 more
- sgtb: (Pharyngula:High-pec, RNA in situ); (Gastrula:Shield, RNA in situ); 32 more
- ube4b: (Pharyngula:Prim-5, RT-PCR) PMID:22174917; (Hatching:Long-pec, RT-PCR) PMID:22174917; 3 more
- fgfrl1a (fibroblast growth factor receptor like 1a): (Larval:Day 5, RT-PCR) PMID:15652159; (Larval:Day 5, northern) PMID:15652159
- cplx2a: (Hatching:Long-pec, RT-PCR) PMID:39768162
- uqcrq: (Blastula:128-cell, RNA in situ); (Blastula:Oblong, RNA in situ); 32 more
- pdlim5a: (Gastrula:Shield, RNA in situ) PMID:17937393; (Blastula:1k-cell, RNA in situ) PMID:17937393; 2 more
- c7b (complement C7b): (Larval:Day 5, RNA-seq) PMID:40649845
- snx10a: (Gastrula:90%-epiboly, RNA in situ); (Segmentation:5-9 somites, RNA in situ); 33 more
- id2a: (Gastrula:50%-epiboly, RNA in situ) PMID:25867923
- fgfrl1b: (Larval:Day 5, northern) PMID:15652159; (Larval:Day 5, RT-PCR) PMID:15652159
- fzd10: (Larval:Protruding-mouth, RT-PCR) PMID:36775210; (Pharyngula:Prim-5, western) PMID:22190638
- c8gl: (Larval:Protruding-mouth, RT-PCR) PMID:16631158
- sec31a: (Larval:Protruding-mouth, RT-PCR) PMID:22609279; (Segmentation:5-9 somites, RT-PCR) PMID:22609279; 9 more
- tlr22: (Larval:Day 6, RT-PCR) PMID:16552074; (Adult, RT-PCR) PMID:16552074; 9 more
- si:ch73-71c20.5: (Gastrula:Shield, RNA in situ); (Cleavage:64-cell, RNA in situ); 32 more
- elovl4a: (Gastrula:50%-epiboly, RT-PCR) PMID:20601113; (Gastrula:Bud, RT-PCR) PMID:20601113; 32 more
- tmem127: (Cleavage:8-cell, RNA in situ); (Segmentation:5-9 somites, RNA in situ); 32 more
- slc9a7: (Cleavage:32-cell, RNA in situ); (Blastula:128-cell, RNA in situ); 32 more
- foxm1 (forkhead box M1): (Pharyngula:Prim-5, RT-PCR) PMID:39761737; (Cleavage:16-cell, RNA in situ) PMID:39761737; 1 more
- spc25: (Gastrula:50%-epiboly, RNA in situ); (Blastula:128-cell, RNA in situ); 32 more
- znf207b: (Blastula:Dome, RNA in situ); (Blastula:30%-epiboly, RNA in situ); 32 more
- opn1sw2: (Larval:Day 6, RT-PCR) PMID:38043833; (Larval:Day 6, RT-PCR) PMID:28341548; 7 more
- ptges3a: (Gastrula:Shield, RNA in situ)
- gdf7: (Larval:Day 5, RT-PCR) PMID:10022976; (Pharyngula:Prim-5, RT-PCR) PMID:10022976; 10 more
- lamtor3: (Blastula:256-cell, RNA in situ); (Segmentation:5-9 somites, RNA in situ); 32 more
- hoxc5a: (Pharyngula:Prim-5, RT-PCR) PMID:23554940
- mmp16a: (Larval:Protruding-mouth, RT-PCR) PMID:22684036; (Pharyngula:Prim-15, RT-PCR) PMID:22684036; 15 more
- itpr2 (inositol 1,4,5-trisphosphate receptor, type 2): (Larval:Day 5, RT-PCR) PMID:39347412; (Larval:Day 5, RT-PCR) PMID:37065761; 1 more
- cachd1: (Pharyngula:Prim-15, RT-PCR) PMID:30174136; (Hatching:Long-pec, RT-PCR) PMID:38158856
- osgep: (Segmentation:14-19 somites, RNA in situ); (Segmentation:1-4 somites, RNA in situ); 32 more
- ric3b (RIC3 acetylcholine receptor chaperone b): (Pharyngula:Prim-25, RNA in situ); (Pharyngula:Prim-15, RNA in situ)
- phf8: (Cleavage:16-cell, RNA in situ) PMID:33330448; (Cleavage:2-cell, RNA in situ) PMID:33330448
- c4b: (Larval:Day 5, RNA-seq) PMID:40217412
- sigmar1: (Larval:Days 7-13, western) PMID:27239788; (Larval:Day 5, RT-PCR) PMID:34681705; 3 more
- lats1: (Pharyngula:Prim-5, RT-PCR) PMID:19842174; (Cleavage:16-cell, RNA in situ) PMID:19842174; 11 more
- fgf10b: (Cleavage:64-cell, RT-PCR) PMID:25326376; (Gastrula:Bud, RT-PCR) PMID:25326376; 39 more
- u2surp: (Pharyngula:High-pec, RNA in situ); (Blastula:30%-epiboly, RNA in situ); 32 more
- htr1aa: (Pharyngula:High-pec, RT-PCR) PMID:24690524; (Pharyngula:High-pec, RT-PCR) PMID:17761399; 40 more
- pcgf5b: (Segmentation:14-19 somites, RNA in situ) PMID:27442247; (Gastrula:75%-epiboly, RNA in situ) PMID:27442247; 11 more
- slc48a1a: (Blastula:Dome, RNA in situ); (Segmentation:20-25 somites, RNA in situ); 37 more
- thbd: (Blastula:30%-epiboly, RT-PCR) PMID:31451113; (Hatching:Long-pec, RT-PCR) PMID:31451113; 10 more
- gper1 (G protein-coupled estrogen receptor 1): (Blastula:1k-cell, western) PMID:23583372; (Blastula:1k-cell, RT-PCR) PMID:23583372; 72 more
- srrm2 (serine/arginine repetitive matrix 2): (Segmentation:26+ somites, RNA in situ); (Segmentation:1-4 somites, RNA in situ); 32 more
- eef2b: (Cleavage:2-cell, RNA in situ); (Gastrula:Shield, RNA in situ); 12 more
- rbpja: (Gastrula:Shield, RNA in situ) PMID:17098223; (Cleavage:4-cell, RNA in situ) PMID:17098223; 5 more
- kcna2b: (Larval:Protruding-mouth, RT-PCR) PMID:34083748; (Larval:Days 7-13, RT-PCR) PMID:34083748; 4 more
- ren: (Larval:Day 4, RT-PCR) PMID:32984406; (Larval:Days 7-13, RT-PCR) PMID:17535885
- lars2: (Adult, western) PMID:30137487
- ing4: (Cleavage:32-cell, RNA in situ); (Blastula:128-cell, RNA in situ); 32 more
- vclb: (Pharyngula:Prim-25, RT-PCR) PMID:27578788
- im:7157892: (Blastula:256-cell, RNA in situ); (Blastula:512-cell, RNA in situ); 32 more
- cyp2ad2: (Larval:Protruding-mouth, RT-PCR) PMID:16631158; (Adult, RT-PCR) PMID:16631158
- polr2f: (Cleavage:8-cell, RNA in situ); (Segmentation:5-9 somites, RNA in situ); 32 more
- slc2a9l1: (Pharyngula:Prim-15, RT-PCR) PMID:19458281; (Segmentation:5-9 somites, RT-PCR) PMID:19458281; 29 more
- bcl2l10: (Blastula:Dome, RT-PCR) PMID:16888646; (Gastrula:Germ-ring, RT-PCR) PMID:16282981; 50 more
- polr3k: (Gastrula:50%-epiboly, RNA in situ); (Segmentation:20-25 somites, RNA in situ); 32 more
- leap2: (Segmentation:5-9 somites, RT-PCR) PMID:39347412; (Larval:Protruding-mouth, RT-PCR) PMID:39347412; 6 more
- f10 (coagulation factor X): (Segmentation:14-19 somites, RT-PCR) PMID:28576875; (Larval:Protruding-mouth, RT-PCR) PMID:28576875; 37 more
- napbb: (Gastrula:Bud, RNA in situ) PMID:23725763; (Gastrula:Shield, RNA in situ) PMID:23725763; 1 more
- tyw5: (Segmentation:1-4 somites, RNA in situ); (Gastrula:50%-epiboly, RNA in situ); 7 more
- alpi.2: (Larval:Days 7-13, RT-PCR) PMID:23091474
- chrnb1: (Hatching:Pec-fin, RT-PCR) PMID:22580045; (Larval:Days 14-20, RT-PCR) PMID:22580045; 20 more
- angptl6 (angiopoietin like 6): (Larval:Protruding-mouth, RNA in situ) PMID:33088589
- wfs1b: (Cleavage:32-cell, RNA in situ); (Gastrula:Germ-ring, RNA in situ); 41 more
- calb2b: (Adult, western) PMID:18173770; (Adult, western) PMID:17618610; 1 more
- cyp21a2: (Larval:Day 5, RT-PCR) PMID:28938470; (Pharyngula:Prim-25, RT-PCR) PMID:28938470; 7 more
- sb:eu594: (Blastula:1k-cell, RNA in situ); (Pharyngula:Prim-5, RNA in situ); 32 more
- zgc:112977: (Cleavage:32-cell, RNA in situ); (Segmentation:10-13 somites, RNA in situ); 32 more
- rgs14a: (Segmentation:14-19 somites, RNA in situ); (Blastula:Dome, RNA in situ); 38 more
- zgc:101716: (Cleavage:32-cell, RNA in situ); (Segmentation:14-19 somites, RNA in situ); 32 more
- tab2: (Segmentation:14-19 somites, RNA in situ) PMID:20493459; (Segmentation:5-9 somites, RNA in situ) PMID:20493459
- slc39a1 (solute carrier family 39 member 1): (Segmentation:20-25 somites, RT-PCR) PMID:21596156; (Segmentation:1-4 somites, RT-PCR) PMID:21596156; 36 more
- gpx8: (Larval:Day 5, RT-PCR) PMID:34111665
- hhipl1: (Segmentation:26+ somites, RT-PCR) PMID:25139857
- il10 (interleukin 10): (Larval:Day 5, RT-PCR) PMID:28993314; (Larval:Protruding-mouth, RT-PCR) PMID:32694962; 18 more
- cenpf: (Segmentation:26+ somites, RT-PCR) PMID:28985365; (Pharyngula:Prim-5, RT-PCR) PMID:28985365
- tnfrsf1a (tumor necrosis factor receptor superfamily, member 1a): (Gastrula:90%-epiboly, RNA in situ); (Cleavage:8-cell, RNA in situ); 92 more
- angpt2b (angiopoietin 2b): (Cleavage:32-cell, RNA in situ); (Segmentation:1-4 somites, RNA in situ); 56 more
- trpa1b: (Larval:Day 4, RT-PCR) PMID:39587668; (Segmentation:5-9 somites, RT-PCR) PMID:39587668; 10 more
- serpina7: (Blastula:512-cell, RNA in situ); (Blastula:1k-cell, RNA in situ); 34 more
- fscn2b: (Larval:Day 4, RT-PCR) PMID:21625653
- il12rb2: (Larval:Protruding-mouth, RT-PCR) PMID:17640376; (Pharyngula:Prim-5, RT-PCR) PMID:17640376
- adamts13: (Larval:Day 5, western) PMID:31753928
- tgm1: (Larval:Day 4, RT-PCR) PMID:21809079; (Larval:Days 7-13, RT-PCR) PMID:21809079; 1 more
- etv1: (Segmentation:14-19 somites, RNA in situ) PMID:16516559; (Segmentation:1-4 somites, RT-PCR) PMID:31842983; 1 more
- rbm34: (Cleavage:4-cell, RNA in situ); (Blastula:30%-epiboly, RNA in situ); 32 more
- nxf1b: (Blastula:30%-epiboly, RNA in situ); (Segmentation:10-13 somites, RNA in situ); 36 more
- dnaaf4: (Segmentation:1-4 somites, RT-PCR) PMID:23650548; (Blastula:Oblong, RT-PCR) PMID:23650548; 26 more
- dre-mir-138: (Larval:Protruding-mouth, RT-PCR) PMID:19004786
- mrps25: (Segmentation:1-4 somites, RNA in situ) PMID:31094706; (Segmentation:5-9 somites, RNA in situ) PMID:31094706
- ugt5a2: (Larval:Protruding-mouth, RT-PCR) PMID:40429749; (Adult, RT-PCR) PMID:24728488
- tspo: (Cleavage:32-cell, RT-PCR) PMID:19723704; (Segmentation:20-25 somites, RT-PCR) PMID:19723704; 3 more
- pvalb9 (parvalbumin 9): (Larval:Day 4, RT-PCR) PMID:31582816; (Larval:Day 4, RT-PCR) PMID:33979209; 5 more
- nectin1a: (Gastrula:Bud, RT-PCR) PMID:19097185; (Blastula:128-cell, RT-PCR) PMID:19097185; 11 more
- drd1b: (Larval:Days 7-13, RT-PCR) PMID:24068988; (Larval:Protruding-mouth, RT-PCR) PMID:29377542; 15 more
- kcnj2b: (Segmentation:5-9 somites, RNA in situ) PMID:34558132
- kcng4b: (Hatching:Long-pec, RT-PCR) PMID:27729411; (Gastrula:75%-epiboly, RT-PCR) PMID:27729411; 3 more
- dnajb1b: (Pharyngula:Prim-5, RNA-seq) PMID:39760245; (Larval:Protruding-mouth, RT-PCR) PMID:29713869
- dmrt2a: (Pharyngula:Prim-25, RT-PCR) PMID:18358846; (Gastrula:75%-epiboly, RT-PCR) PMID:18358846; 25 more
- stab1: (Pharyngula:Prim-5, RT-PCR) PMID:24699544; (Larval:Days 14-20, RT-PCR) PMID:35247629
- shtn3: (Hatching:Long-pec, RT-PCR) PMID:31434971; (Zygote:1-cell, RT-PCR) PMID:31434971; 2 more
- dpf3: (Segmentation:5-9 somites, RNA in situ) PMID:18765789
- mcm7: (Cleavage:8-cell, RNA in situ); (Gastrula:90%-epiboly, RNA in situ); 35 more
- tfeb (transcription factor EB): (Pharyngula:Prim-25, RT-PCR) PMID:31980602; (Cleavage:4-cell, RT-PCR) PMID:21932325; 3 more
- mcamb: (Gastrula:75%-epiboly, RNA in situ) PMID:24335906; (Gastrula:Bud, RNA in situ) PMID:24335906; 5 more
- aplnra: (Gastrula:90%-epiboly, expression assay) PMID:24407481; (Gastrula:Shield, expression assay) PMID:24407481; 5 more
- tdrd6a: (Pharyngula:Prim-15, RNA-seq) PMID:39587668
- sh3bgrl3: (Segmentation:14-19 somites, RT-PCR) PMID:27233781; (Blastula:512-cell, RT-PCR) PMID:27233781; 35 more
- st8sia3: (Pharyngula:Prim-5, RT-PCR) PMID:18704683; (Pharyngula:Prim-5, RT-PCR) PMID:18265011; 32 more
- surf6: (Gastrula:50%-epiboly, RNA in situ); (Gastrula:Shield, RNA in situ); 4 more
- hcn4: (Larval:Protruding-mouth, RT-PCR) PMID:26903377
- hnf1ba: (Blastula:1k-cell, RT-PCR) PMID:11731484; (Blastula:Sphere, RNA in situ) PMID:20423468; 16 more
- dhx40: (Hatching:Long-pec, RT-PCR) PMID:27716579; (Larval:Day 4, RT-PCR) PMID:27716579; 2 more
- slc6a4b: (Larval:Day 5, RT-PCR) PMID:29044927; (Larval:Day 6, RT-PCR) PMID:39956313; 1 more
- yars2 (tyrosyl-tRNA synthetase 2, mitochondrial): (Adult, western) PMID:30137487; (Adult, western) PMID:30916346
- gmppb: (Larval:Protruding-mouth, RT-PCR) PMID:23768512; (Larval:Protruding-mouth, RT-PCR) PMID:35006422; 15 more
- has2: (Hatching:Long-pec, RT-PCR) PMID:39858599; (Hatching:Long-pec, RT-PCR) PMID:32574800; 3 more
- lmtkb: (Blastula:Dome, expression assay) PMID:23234507; (Cleavage:16-cell, expression assay) PMID:23234507; 27 more
- matn3b: (Pharyngula:Prim-25, RT-PCR) PMID:19416841; (Adult, RT-PCR) PMID:15588228; 6 more
- hoxb6b: (Segmentation:10-13 somites, RNA in situ) PMID:21784840; (Pharyngula:Prim-5, RT-PCR) PMID:23554940
- snrpc: (Blastula:High, western) PMID:21468032; (Blastula:256-cell, western) PMID:21468032; 3 more
- si:ch73-380l3.2: (Cleavage:2-cell, RNA in situ); (Segmentation:5-9 somites, RNA in situ); 32 more
- vsx2: (Hatching:Long-pec, RT-PCR) PMID:19344499; (Larval:Protruding-mouth, RT-PCR) PMID:19344499; 2 more
- sh3pxd2b: (Gastrula:90%-epiboly, RNA in situ); (Gastrula:Germ-ring, RNA in situ); 5 more
- cdk10: (Pharyngula:Prim-5, RT-PCR) PMID:23902762; (Pharyngula:Prim-15, RNA in situ); 71 more
- cryaba: (Larval:Protruding-mouth, mass spec) PMID:29201567; (Hatching:Long-pec, RT-PCR) PMID:26149094; 15 more
- rab1ab: (Cleavage:64-cell, RNA in situ); (Hatching:Long-pec, RNA in situ); 32 more
- oclna: (Larval:Day 4, RT-PCR) PMID:29651289; (Larval:Protruding-mouth, RT-PCR) PMID:28598490; 2 more
- pdha1b: (Segmentation:20-25 somites, RNA in situ); (Cleavage:4-cell, RNA in situ); 32 more
- dpf2l: (Cleavage:32-cell, RNA in situ); (Gastrula:50%-epiboly, RNA in situ); 32 more
- cbln2b: (Pharyngula:High-pec, RT-PCR) PMID:21683091; (Pharyngula:Prim-25, RT-PCR) PMID:21683091; 1 more
- rltgr: (Segmentation:5-9 somites, RNA in situ) PMID:29044184; (Larval:Day 6, RT-PCR) PMID:29044184; 23 more
- specc1lb: (Gastrula:Bud, RT-PCR) PMID:25357034; (Gastrula:90%-epiboly, RT-PCR) PMID:25357034; 15 more
- kif21a: (Larval:Day 4, western) PMID:37932480; (Pharyngula:Prim-5, RT-PCR) PMID:37932480; 9 more
- negaly6: (Pharyngula:Prim-5, RT-PCR) PMID:25586305; (Hatching:Long-pec, RT-PCR) PMID:25586305; 6 more
- mirlet7a-4: (Pharyngula:Prim-5, northern) PMID:15774722
- rbm4.3: (Cleavage:32-cell, RNA in situ); (Blastula:Oblong, RNA in situ); 32 more
- sc:d191: (Cleavage:4-cell, RNA in situ); (Gastrula:Shield, RNA in situ); 32 more
- tuba7l: (Gastrula:50%-epiboly, RNA in situ); (Cleavage:16-cell, RNA in situ); 32 more
- col2a1a: (Pharyngula:Prim-25, expression assay) PMID:26256560; (Juvenile:Days 30-44, RT-PCR) PMID:21420398; 44 more
- ccndbp1 (cyclin D1 binding protein 1): (Gastrula:90%-epiboly, western) PMID:26107180; (Cleavage:2-cell, western) PMID:26107180; 33 more
- chkb: (Blastula:256-cell, RNA in situ); (Blastula:High, RNA in situ); 32 more
- jupa: (Larval:Protruding-mouth, western) PMID:19101534
- pthlha: (Cleavage:64-cell, RT-PCR) PMID:22761277; (Gastrula:50%-epiboly, RT-PCR) PMID:22761277; 34 more
- tnni1b: (Segmentation:14-19 somites, RT-PCR) PMID:19602390; (Segmentation:20-25 somites, RT-PCR) PMID:19602390; 7 more
- itln4: (Hatching:Long-pec, RT-PCR) PMID:19100836
- loxl2b: (Segmentation:20-25 somites, RT-PCR) PMID:17543297; (Pharyngula:Prim-5, RNA in situ) PMID:25959397
- map1sa: (Segmentation:20-25 somites, RNA in situ); (Gastrula:50%-epiboly, RNA in situ); 32 more
- cbln1: (Pharyngula:Prim-15, RT-PCR) PMID:21683091; (Pharyngula:Prim-25, RT-PCR) PMID:21683091; 3 more
- cpa1: (Larval:Day 5, RT-PCR) PMID:20885977
- gorab: (Gastrula:90%-epiboly, RNA in situ); (Gastrula:50%-epiboly, RNA in situ); 9 more
- celsr2: (Blastula:128-cell, RNA in situ) PMID:17130287; (Gastrula:50%-epiboly, RNA in situ) PMID:17130287; 61 more
- grk3: (Hatching:Long-pec, RT-PCR) PMID:28554511; (Larval:Protruding-mouth, western) PMID:19502428; 18 more
- ngfrb: (Pharyngula:Prim-5, RT-PCR) PMID:36582821
- atp5pb: (Blastula:512-cell, RNA in situ); (Cleavage:2-cell, RNA in situ); 32 more
- chchd2: (Larval:Day 5, RT-PCR) PMID:39260590; (Larval:Day 5, western) PMID:39260590
- gpx7: (Segmentation:5-9 somites, RT-PCR) PMID:32494702; (Larval:Day 5, RT-PCR) PMID:34111665
- zgc:112038: (Blastula:1k-cell, RNA in situ); (Cleavage:16-cell, RNA in situ); 32 more
- tgm1l5: (Adult, RT-PCR) PMID:21809079; (Larval:Days 7-13, RT-PCR) PMID:21809079; 1 more
- crygn2: (Larval:Protruding-mouth, mass spec) PMID:18212345; (Larval:Day 4, mass spec) PMID:18212345
- usp16: (Pharyngula:Prim-25, RNA in situ); (Gastrula:Germ-ring, RNA in situ); 32 more
- adhfe1: (Blastula:30%-epiboly, RNA in situ); (Gastrula:50%-epiboly, RNA in situ); 37 more
- cdc20: (Gastrula:Germ-ring, RNA in situ); (Gastrula:Bud, RNA in situ); 5 more
- cdkn1ca: (Cleavage:16-cell, RT-PCR) PMID:16284195; (Blastula:1k-cell, RT-PCR) PMID:16284195; 15 more
- coq8b: (Segmentation:1-4 somites, RNA in situ) PMID:31094706; (Segmentation:5-9 somites, RNA in situ) PMID:31094706
- apoba: (Hatching:Long-pec, RT-PCR) PMID:38699158; (Hatching:Long-pec, RT-PCR) PMID:34236046; 4 more
- ccnk: (Pharyngula:Prim-5, RNA in situ) PMID:30122539
- anapc16: (Blastula:30%-epiboly, RNA in situ); (Pharyngula:Prim-15, RNA in situ); 32 more
- tmem230b (transmembrane protein 230b): (Segmentation:14-19 somites, RNA in situ) PMID:28542953
- lamp2: (Adult, RT-PCR) PMID:31228518
- atf5a: (Larval:Protruding-mouth, RT-PCR) PMID:27851892; (Larval:Protruding-mouth, RT-PCR) PMID:35226401; 14 more
- wbp1lb: (Gastrula:90%-epiboly, RNA in situ); (Segmentation:14-19 somites, RNA in situ); 32 more
- srsf5a: (Larval:Protruding-mouth, RT-PCR) PMID:18213387; (Cleavage:8-cell, RNA in situ) PMID:28934490; 2 more
- st8sia7.1 (ST8 alpha-N-acetyl-neuraminide alpha-2,8-sialyltransferase 7.1): (Pharyngula:Prim-25, RT-PCR) PMID:18811928; (Larval:Day 5, RT-PCR) PMID:40049660
- stk39: (Larval:Protruding-mouth, RT-PCR) PMID:35545295; (Adult, RT-PCR) PMID:36292952; 4 more
- g6pc1a.2 (glucose-6-phosphatase catalytic subunit 1a, tandem duplicate 2): (Larval:Day 4, RT-PCR) PMID:25999794; (Larval:Day 5, RT-PCR) PMID:25999794; 2 more
- pidd1: (Pharyngula:Prim-15, RT-PCR) PMID:35243238
- phf23a: (Pharyngula:Prim-5, RNA in situ); (Blastula:128-cell, RNA in situ); 32 more
- ptpn9a: (Gastrula:Shield, RNA in situ) PMID:24727614; (Zygote:1-cell, RNA in situ) PMID:24727614
- adcy7 (adenylate cyclase 7): (Larval:Protruding-mouth, RT-PCR) PMID:41393511
- ezra: (Blastula:1k-cell, RT-PCR) PMID:38563525; (Larval:Protruding-mouth, RT-PCR) PMID:38563525; 5 more
- mob3a: (Pharyngula:Prim-5, RNA in situ); (Gastrula:90%-epiboly, RNA in situ); 32 more
- lurap1: (Segmentation:5-9 somites, RNA in situ) PMID:29116181; (Gastrula:50%-epiboly, RNA in situ) PMID:29116181; 1 more
- gpc1b: (Blastula:Sphere, RT-PCR) PMID:24244720; (Gastrula:Bud, RT-PCR) PMID:24244720; 5 more
- zdhhc5b: (Gastrula:Shield, RT-PCR) PMID:27235108; (Blastula:Oblong, RT-PCR) PMID:27235108; 14 more
- prdm12a: (Pharyngula:Prim-5, RNA in situ) PMID:18231586
- pla2g4f.1: (Larval:Protruding-mouth, RT-PCR) PMID:41393511
- pho: (Cleavage:2-cell, RNA in situ) PMID:20423468; (Cleavage:32-cell, RNA in situ) PMID:20423468; 5 more
- mmp25b (matrix metallopeptidase 25b): (Segmentation:14-19 somites, RT-PCR) PMID:25074687; (Pharyngula:Prim-5, RT-PCR) PMID:25074687; 1 more
- arpc2: (Blastula:256-cell, RNA in situ); (Hatching:Long-pec, RNA in situ); 32 more
- btr30: (Blastula:Dome, RT-PCR) PMID:17703193
- pdcd10b (programmed cell death 10b): (Cleavage:32-cell, RNA in situ); (Gastrula:Bud, RNA in situ); 34 more
- cd83: (Segmentation:5-9 somites, RNA in situ); (Segmentation:20-25 somites, RNA in situ); 32 more
- dhx38: (Blastula:512-cell, RNA in situ); (Cleavage:32-cell, RNA in situ); 32 more
- selenow2b (selenoprotein W, 2b): (Larval:Day 4, RT-PCR) PMID:22046393
- adgrg6 (adhesion G protein-coupled receptor G6): (Pharyngula:High-pec, RT-PCR) PMID:25715737; (Hatching:Long-pec, RT-PCR) PMID:25715737; 25 more
- clic6: (Segmentation:26+ somites, RT-PCR) PMID:25139857
- fkbp2: (Blastula:128-cell, RNA in situ); (Cleavage:4-cell, RNA in situ); 32 more
- cycsb: (Larval:Protruding-mouth, RT-PCR) PMID:26911965
- rprmb: (Blastula:Oblong, RNA in situ); (Segmentation:26+ somites, RNA in situ); 32 more
- tbk1l: (Hatching:Long-pec, RT-PCR) PMID:27060200; (Segmentation:10-13 somites, RT-PCR) PMID:27060200; 17 more
- zgc:153115: (Larval:Protruding-mouth, RT-PCR) PMID:26963759; (Pharyngula:Prim-5, RT-PCR) PMID:26963759; 1 more
- pkmyt1 (protein kinase, membrane associated tyrosine/threonine 1): (Blastula:1k-cell, RNA in situ); (Gastrula:Shield, RNA in situ); 32 more
- il1rapl1a: (Hatching:Pec-fin, RT-PCR) PMID:18657618; (Larval:Days 7-13, RT-PCR) PMID:18657618; 7 more
- mdm2: (Larval:Protruding-mouth, RT-PCR) PMID:42258504; (Larval:Protruding-mouth, RT-PCR) PMID:23261506; 71 more
- elnb: (Pharyngula:Prim-25, RT-PCR) PMID:17112714; (Larval:Day 5, RT-PCR) PMID:17112714; 15 more
- ackr4a: (Pharyngula:Prim-5, RT-PCR) PMID:19022503; (Gastrula:75%-epiboly, RT-PCR) PMID:19022503; 41 more
- bhmt: (Pharyngula:Prim-5, western) PMID:21952238; (Larval:Protruding-mouth, RT-PCR) PMID:16631158; 10 more
- glrx: (Segmentation:26+ somites, RNA in situ); (Hatching:Long-pec, RNA in situ); 34 more
- ror2: (Segmentation:20-25 somites, expression assay) PMID:23234507; (Blastula:Oblong, expression assay) PMID:23234507; 62 more
- wnt2: (Larval:Day 5, RT-PCR) PMID:23764775; (Gastrula:90%-epiboly, RNA in situ); 14 more
- nptnb: (Hatching:Long-pec, RNA in situ); (Pharyngula:High-pec, RNA in situ); 1 more
- kif15: (Blastula:High, RNA in situ); (Gastrula:Germ-ring, RNA in situ); 32 more
- map2: (Hatching:Long-pec, RT-PCR) PMID:37416774; (Hatching:Pec-fin, RT-PCR) PMID:41837557; 2 more
- tnfsf12 (TNF superfamily member 12): (Larval:Protruding-mouth, RT-PCR) PMID:34842731
- gh1: (Larval:Day 5, RT-PCR) PMID:39347412; (Larval:Day 5, RT-PCR) PMID:37065761; 29 more
- tph1b: (Larval:Day 6, RT-PCR) PMID:39956313; (Larval:Day 6, RT-PCR) PMID:38416162; 2 more
- atr: (Blastula:Sphere, RT-PCR) PMID:30791195; (Cleavage:64-cell, RT-PCR) PMID:30791195; 4 more
- sox21a: (Segmentation:20-25 somites, RT-PCR) PMID:19442542
- ropn1l: (Larval:Day 6, RT-PCR) PMID:19936986; (Pharyngula:Prim-25, RT-PCR) PMID:19936986; 11 more
- gabra2b: (Larval:Day 5, RT-PCR) PMID:33979209; (Adult, RT-PCR) PMID:33979209; 2 more
- dusp6: (Pharyngula:Prim-5, western) PMID:29444893; (Gastrula:Shield, RT-PCR) PMID:18652819; 6 more
- jazf1b (JAZF zinc finger 1b): (Segmentation:20-25 somites, RNA in situ); (Pharyngula:High-pec, RNA in situ); 42 more
- adamts18: (Segmentation:10-13 somites, RT-PCR) PMID:25879701; (Cleavage:4-cell, RT-PCR) PMID:25879701; 38 more
- bdkrb1: (Cleavage:8-cell, RNA in situ); (Pharyngula:Prim-15, RNA in situ); 32 more
- irak3: (Pharyngula:Prim-15, RT-PCR) PMID:19380811; (Pharyngula:Prim-5, RT-PCR) PMID:19380811
- gjd2b: (Hatching:Pec-fin, RT-PCR) PMID:23939687; (Hatching:Long-pec, RT-PCR) PMID:23939687; 6 more
- orai2: (Larval:Day 5, RT-PCR) PMID:32867296; (Larval:Day 5, RT-PCR) PMID:32455839
- sp2: (Pharyngula:Prim-5, RNA in situ) PMID:19959469; (Segmentation:5-9 somites, RT-PCR) PMID:19959469; 11 more
- sema6d: (Segmentation:5-9 somites, RNA in situ) PMID:17897628
- mt-tk: (Adult, northern) PMID:30137487; (Pharyngula:Prim-5, expression assay) PMID:29486245
- radil: (Pharyngula:Prim-5, RNA in situ) PMID:17704304
- lsm7: (Larval:Protruding-mouth, RNA-seq) PMID:33105605; (Larval:Protruding-mouth, RT-PCR) PMID:33105605; 1 more
- cacna1ba: (Larval:Day 5, RT-PCR) PMID:19222870
- boka: (Segmentation:1-4 somites, RT-PCR) PMID:16888646; (Segmentation:5-9 somites, RT-PCR) PMID:16888646; 11 more
- mthfd1a: (Segmentation:10-13 somites, RT-PCR) PMID:22480165; (Gastrula:75%-epiboly, RT-PCR) PMID:22480165; 31 more
- socs1a: (Blastula:1k-cell, RT-PCR) PMID:21421851; (Hatching:Pec-fin, RT-PCR) PMID:24183820; 61 more
- zar1: (Gastrula:75%-epiboly, RT-PCR) PMID:16889661; (Adult, RT-PCR) PMID:16631158
- msrb1b: (Zygote:1-cell, RNA in situ); (Gastrula:90%-epiboly, RNA in situ); 32 more
- tmem218: (Segmentation:20-25 somites, RT-PCR) PMID:35137054; (Segmentation:26+ somites, RT-PCR) PMID:35137054; 5 more
- ugt1a1: (Adult, RT-PCR) PMID:24728488; (Larval:Protruding-mouth, RT-PCR) PMID:40429749
- rcl1 (RNA terminal phosphate cyclase-like 1): (Hatching:Long-pec, western) PMID:34019640; (Gastrula:Shield, western) PMID:34019640; 25 more
- sec61b: (Pharyngula:Prim-25, RNA in situ); (Segmentation:20-25 somites, RNA in situ); 3 more
- arfgef1: (Cleavage:64-cell, RNA in situ) PMID:31199673; (Pharyngula:Prim-25, RNA in situ) PMID:31199673; 14 more
- adamts3 (ADAM metallopeptidase with thrombospondin type 1 motif, 3): (Blastula:128-cell, RT-PCR) PMID:25879701; (Blastula:Dome, RT-PCR) PMID:25879701; 38 more
- fcho2: (Segmentation:5-9 somites, RT-PCR) PMID:22484487; (Segmentation:5-9 somites, RNA in situ) PMID:22484487; 26 more
- kif2c (kinesin family member 2C): (Larval:Day 5, RT-PCR) PMID:34404749; (Hatching:Long-pec, RT-PCR) PMID:34404749
- igsf10: (Larval:Day 6, RT-PCR) PMID:27137492; (Larval:Day 5, RT-PCR) PMID:27137492; 4 more
- mir29a-1: (Hatching:Long-pec, RT-PCR) PMID:30251655; (Pharyngula:Prim-5, RT-PCR) PMID:30251655; 3 more
- ifnphi1: (Segmentation:14-19 somites, RT-PCR) PMID:19779068; (Gastrula:Bud, RT-PCR) PMID:35589132; 52 more
- ucn1: (Pharyngula:High-pec, RT-PCR) PMID:19366623; (Pharyngula:High-pec, RT-PCR) PMID:20533356; 59 more
- smpd1: (Larval:Days 7-13, RT-PCR) PMID:30718751
- dusp23b: (Larval:Protruding-mouth, RT-PCR) PMID:28701747
- rpl5b: (Blastula:128-cell, RNA in situ); (Cleavage:2-cell, RNA in situ); 32 more
- eif2b3: (Hatching:Pec-fin, RT-PCR) PMID:33517449; (Hatching:Pec-fin, RT-PCR) PMID:33300869; 44 more
